# Proximal cell, Prostate

Organism: Mus musculus
Source: CellMarker 2.0
Tissue: Prostate
Condition: normal

Marker genes (1):
- Ppp1r1b (protein phosphatase 1, regulatory inhibitor subunit 1B): experiment (PMID 32915138)

Papers: A single-cell atlas of the mouse and human prostate reveals heterogeneity and conservation of epithelial progenitors. eLife 2020 (PMID 32915138)
